myopia
Homo sapiens, Harmonizome dataset HPO Gene-Disease Associations

A refractive error in which rays of light entering the EYE parallel to the optic axis are brought to a focus in front of the RETINA when accommodation (ACCOMMODATION, OCULAR) is relaxed. This results from an overly curved CORNEA or from the eyeball being too long from front to back. It is also called nearsightedness. (Experimental Factor Ontology, EFO_0003927)

Link: http://compbio.charite.de/hpoweb/showterm?id=HP:0000545
Set type: phenotype
Association: gene-phenotype associations by mapping disease genes to disease phenotypes
Measurement: association by data aggregation

Genes (208):
ABCC6, ACOX1, ACSL4, ADAMTS10, ADAMTS2, ADAMTSL4, ADGRV1, AGK, AKT1, ALDH18A1, ALDH3A2, AMMECR1, ANKRD11, ANTXR1, ARL6, ASXL1, ATP6V0A2, ATRX, B3GALNT2, B3GALT6, B3GLCT, BAZ1B, BBS1, BBS10, BBS12,
BBS2, BBS4, BBS5, BBS7, BBS9, BFSP2, BMP4, BRAF, BTD, C12orf57, CACNA1F, CANT1, CASK, CBS, CCNQ, CDKL5, CEP290, CHM, CHMP1A, CHST14, CLDN16, CLDN19, CLIP2, CNGB3, COL11A1,
COL18A1, COL1A1, COL2A1, COL4A3, COL4A4, COL4A5, COL5A1, COL5A2, COL9A1, COL9A2, COL9A3, COX7B, CRYAA, CRYBA2, CRYBA4, CRYBB1, CRYBB2, CRYGC, CRYGD, ELN, ELOVL4, ELP1, EPHA2, ERBB3, FBN1,
FBN2, FKBP14, FKRP, FKTN, FLII, GJA1, GJA8, GJC2, GMPPB, GNPTG, GPR143, GRM6, GTF2I, GTF2IRD1, HDAC8, HSPG2, IFT122, IFT27, IFT43, IRX5, JAG1, KCNE5, KCNV2, KDM5C, KIF11,
KLLN, KRAS, LAMA1, LAMB2, LARGE1, LIG4, LIMK1, LRIT3, LRP2, LTBP2, LZTFL1, MAF, MAGEL2, MAP2K1, MAP2K2, MBD5, MBTPS2, MECP2, MKKS, MKS1, MSX2, MYO5A, MYO7A, MYOC, NBAS,
NDN, NIPBL, NOTCH2, NRAS, NSD1, NSUN2, NT5C2, NYX, OAT, OPN1LW, OPN1MW, OPTN, P3H2, PAX2, PCYT1A, PDZD7, PIK3CA, PIK3R1, PLOD1, PLOD3, POMGNT1, POMT1, POMT2, PRDM5, PTEN,
PTPN11, RAB28, RAB40AL, RAD21, RAI1, RECQL4, RFC2, RMRP, RP2, RPE65, RPGR, SAT1, SCO2, SDHB, SDHC, SDHD, SH2B1, SIM1, SKI, SLC12A6, SLC25A4, SLC2A10, SLC39A5, SLCO5A1, SLITRK6,
SMARCAL1, SMC1A, SMC3, SMS, SNRPN, SULF1, TBC1D24, TBC1D7, TBL2, TCF4, TEAD1, TFAP2A, TFAP2B, THOC6, TIMM8A, TRAPPC11, TRIM32, TRPM1, TTC8, TULP1, TYR, UBE3A, UBE3B, USH2A, VCAN,
VPS13B, WDPCP, WDR19, WDR35, WHRN, ZNF469, ZNF644, ZSWIM6
